Organism: Homo sapiens
Source: GeneSigDB
Tissue: Viral
Study organism: Human
Platform: affy_U133A
Source paper: PMID 19061838, TableS161

Genes (82):
- AKAP1 (A-kinase anchoring protein 1)
- APEX1 (apurinic/apyrimidinic endodeoxyribonuclease 1)
- BAX (BCL2 associated X, apoptosis regulator)
- CAD (carbamoyl-phosphate synthetase 2, aspartate transcarbamylase, and dihydroorotase)
- CCKBR (cholecystokinin B receptor)
- CCNB1 (cyclin B1)
- CCND2 (cyclin D2)
- CCT5 (chaperonin containing TCP1 subunit 5)
- CDC25C (cell division cycle 25C)
- CEBPZ (CCAAT enhancer binding protein zeta)
- CKS2 (CDC28 protein kinase regulatory subunit 2)
- CTSC (cathepsin C)
- DDX10 (DEAD-box helicase 10)
- DDX18 (DEAD-box helicase 18)
- DDX5 (DEAD-box helicase 5)
- DKC1 (dyskerin pseudouridine synthase 1)
- E2F1 (E2F transcription factor 1)
- EIF4A1 (eukaryotic translation initiation factor 4A1)
- EIF4B (eukaryotic translation initiation factor 4B)
- ENO1 (enolase 1)
- EXOSC8 (exosome component 8)
- FASN (fatty acid synthase)
- FOSL1 (FOS like 1, AP-1 transcription factor subunit)
- H2AZ1 (H2A.Z variant histone 1)
- HSPA8 (heat shock protein family A (Hsp70) member 8)
- HSPD1 (heat shock protein family D (Hsp60) member 1)
- HSPE1 (heat shock protein family E (Hsp10) member 1)
- ID2 (inhibitor of DNA binding 2)
- IMPA2 (inositol monophosphatase 2)
- LTA4H (leukotriene A4 hydrolase)
- MAT2A (methionine adenosyltransferase 2A)
- METTL1 (methyltransferase 1, tRNA methylguanosine)
- MSH2 (mutS homolog 2)
- MTHFD1 (methylenetetrahydrofolate dehydrogenase, cyclohydrolase and formyltetrahydrofolate synthetase 1)
- NAP1L1 (nucleosome assembly protein 1 like 1)
- NME1 (NME/NM23 nucleoside diphosphate kinase 1)
- NPM1 (nucleophosmin 1)
- NRAS (NRAS proto-oncogene, GTPase)
- NUCLEOLIN (nucleolin multifunctional protein)
- NUP155 (nucleoporin 155)
- PA2G4 (proliferation-associated 2G4)
- PCNA (proliferating cell nuclear antigen)
- PHB1 (prohibitin 1)
- POLD2 (DNA polymerase delta 2, accessory subunit)
- PPAT (phosphoribosyl pyrophosphate amidotransferase)
- PPIA (peptidylprolyl isomerase A)
- PPID (peptidylprolyl isomerase D)
- PRDX3 (peroxiredoxin 3)
- PREP (prolyl endopeptidase)
- PRPS2 (phosphoribosyl pyrophosphate synthetase 2)
- PSMB1 (proteasome 20S subunit beta 1)
- PTEN (phosphatase and tensin homolog)
- PYCR1 (pyrroline-5-carboxylate reductase 1)
- RIOX2 (ribosomal oxygenase 2)
- RPL10 (ribosomal protein L10)
- RPL19 (ribosomal protein L19)
- RPL22 (ribosomal protein L22)
- RPL27 (ribosomal protein L27)
- RPL27A (ribosomal protein L27a)
- RPL32 (ribosomal protein L32)
- RPL5 (ribosomal protein L5)
- RPL9 (ribosomal protein L9)
- RPS13 (ribosomal protein S13)
- RPS16 (ribosomal protein S16)
- RPS19 (ribosomal protein S19)
- RPS5 (ribosomal protein S5)
- RPS6KA2 (ribosomal protein S6 kinase A2)
- SHMT1 (serine hydroxymethyltransferase 1)
- SLC25A3 (solute carrier family 25 member 3)
- SLC39A6 (solute carrier family 39 member 6)
- SNRPB (small nuclear ribonucleoprotein polypeptides B and B1)
- SNRPD3 (small nuclear ribonucleoprotein D3 polypeptide)
- SRM (spermidine synthase)
- TERT (telomerase reverse transcriptase)
- TFRC (transferrin receptor)
- TOP1 (DNA topoisomerase I)
- TXN (thioredoxin)
- TYMS (thymidylate synthetase)
- UBE2C (ubiquitin conjugating enzyme E2 C)
- UCHL1 (ubiquitin C-terminal hydrolase L1)
- UXT (ubiquitously expressed prefoldin like chaperone)
- YBX3 (Y-box binding protein 3)

Signature: Viral_Cairo08_88genes
Table S16. GSEA: Rank-Ordered Gene List for C1 versus C2 Using 88 Genes Upregulated by Myc as Described in Zeller et al. (2003) RMS = ranked metric score. RES = running enrichment score; it measures the enrichment score at this point in the ranked list of genes. CE= core enrichment. The subset of genes with a Yes value contributes predominantly to the enrichment result.
